Organism: Mus musculus
Source: CellMarker 2.0
Tissue: Bone marrow
Condition: normal

Marker genes (1):
- Lepr (leptin receptor): experiment (PMID 32286228)

Cell type: Marrow adipogenic lineage precursor cell, Bone marrow
Papers: Single cell transcriptomics identifies a unique adipose lineage cell population that regulates bone marrow environment. eLife 2020 (PMID 32286228)
